generation of catalytic spliceosome for first transesterification step
Macaca mulatta, Gene Ontology annotations

Formation of a catalytic spliceosome complex ready to perform the first splicing reaction. This occurs by an ATP-dependent conformational change of the pre-catalytic spliceosome.

Identifier: GO:0000349
Synonyms: formation of catalytic spliceosome for first transesterification step
Parent terms: is a protein-RNA complex assembly; part of spliceosomal conformational changes to generate catalytic conformation
Aspect: biological process
Evidence codes: IBA biological aspect of ancestor; IEA electronic annotation

Genes annotated directly (2):
- XAB2 (XPA binding protein 2): involved in, IBA
- YJU2 (YJU2 splicing factor homolog): involved in, IEA
